Organism: Homo sapiens
Source: miEAA, NPInter precursor

microRNAs (5):
- hsa-mir-122
- hsa-mir-32
- hsa-mir-137
- hsa-mir-148b
- hsa-mir-148a

microRNA set: CCNG2
